Organism: Homo sapiens
Source: GeneSigDB
Tissue: Uterine
Study organism: Human
Platform: affy_HG-U95Av2
Source paper: PMID 15023835, Figure3a1

Genes (22):
ACAA2 ADA C1QB CDH11 COL11A1 CTC-205M6.2 FCGR3B GPX7 NINJ1 OLFML2B PCOLCE PHC2 POSTN PRDM2 RARRES2 RHOC RUNX1 SFRP4 SULF1 TCEA2 TIMP1 VCAN

Signature: Uterine_Schmalbach04_24genes
Figure 3. Molecular profile for metastatic oral cavity/oropharynx squamous cell carcinoma (OC/OP SCC; tumors metastatic to cervical lymph nodes); Sixty-one probe sets representing 57 genes were differentially expressed by metastatic
nodal status Up-regulated in Met OC/OP SCC
